GO term: response to endoplasmic reticulum stress
Species: Mus musculus
Database: Gene Ontology annotations
Description: Any process that results in a change in state or activity of a cell (in terms of movement, secretion, enzyme production, gene expression, etc.) as a result of a stress acting at the endoplasmic reticulum. ER stress usually results from the accumulation of unfolded or misfolded proteins in the ER lumen.
Identifier: GO:0034976
Synonyms: cellular response to endoplasmic reticulum stress; ER stress response; response to ER stress
Parent terms: is a cellular response to stress
Child terms with annotated genes: ER overload response (14); endoplasmic reticulum unfolded protein response (73); regulation of translation in response to endoplasmic reticulum stress (10); ERAD pathway (94); endoplasmic reticulum stress-induced pre-emptive quality control (2); intrinsic apoptotic signaling pathway in response to endoplasmic reticulum stress (40); response to manganese-induced endoplasmic reticulum stress (2)
Aspect: biological process
Evidence codes: IBA biological aspect of ancestor; IDA direct assay; IEA electronic annotation; IGI genetic interaction; IMP mutant phenotype; ISO sequence orthology; ISS sequence or structural similarity

Genes annotated directly (73):
- Abl1 (Abl proto-oncogene 1, non-receptor tyrosine kinase): involved in, ISO; IEA
- Alox15 (arachidonate 15-lipoxygenase): involved in, IMP PMID:22215650
- Anks4b (ankyrin repeat and sterile alpha motif domain containing 4B): acts upstream of or within, IMP PMID:22589549
- Atf4 (activating transcription factor 4): involved in, IDA PMID:11106749; IMP PMID:12871976; IMP (occurs in primary neuron (sensu Teleostei)) PMID:21113145; IDA PMID:21159964; 2 more
- Bbc3 (BCL2 binding component 3): involved in, IDA PMID:21159964; IEA; ISO
- Bbs1 (Bardet-Biedl syndrome 1): acts upstream of or within, IMP PMID:31302159
- Bbs10 (Bardet-Biedl syndrome 10): acts upstream of or within, IMP PMID:31302159
- Bcl2l11 (BCL2 like 11): involved in, IDA PMID:21159964; IBA; IEA; ISO
- Cdk5rap3 (CDK5 regulatory subunit associated protein 3): involved in, IMP PMID:30635284
- Cep290 (centrosomal protein 290): acts upstream of or within, IMP PMID:31302159
- Cert1 (ceramide transporter 1): acts upstream of or within, IMP PMID:19139267
- Creb3l2 (cAMP responsive element binding protein 3-like 2): involved in, ISS; IEA
- Creb3l3 (cAMP responsive element binding protein 3-like 3): involved in, IMP PMID:16469704; ISO
- Crebrf (CREB3 regulatory factor): involved in, ISS; ISO
- Ddit3 (DNA-damage inducible transcript 3): involved in, IDA PMID:19752026; IDA PMID:21159964; ISO; IEA
- Ddrgk1 (DDRGK domain containing 1): involved in, IMP PMID:21494687; IMP PMID:28128204; IEA; ISO
- Dnajb9 (DnaJ heat shock protein family (Hsp40) member B9): involved in, IDA PMID:11836248
- Dnajc3 (DnaJ heat shock protein family (Hsp40) member C3): involved in, IMP PMID:16923392
- Dnm1l (dynamin 1-like): involved in, ISO; IEA
- Eif2ak3 (eukaryotic translation initiation factor 2 alpha kinase 3): involved in, IDA PMID:11106749; IMP PMID:14729979; IMP PMID:14978030; ISO
- Eif2ak4 (eukaryotic translation initiation factor 2 alpha kinase 4): involved in, IGI with Eif2ak3 PMID:14729979
- Eif2s1 (eukaryotic translation initiation factor 2, subunit 1 alpha): involved in, IDA PMID:11106749; IEA; ISO
- Ern2 (endoplasmic reticulum to nucleus signalling 2): acts upstream of or within, IMP PMID:11238559 | involved in, IDA PMID:10650002
- Ero1a (endoplasmic reticulum oxidoreductase 1 alpha): involved in, IDA PMID:19752026
- Herpud1 (homocysteine-inducible, endoplasmic reticulum stress-inducible, ubiquitin-like domain member 1): acts upstream of or within, IDA PMID:25637874
- Hspa5 (heat shock protein family A (Hsp70) member 5): acts upstream of or within, ISO PMID:23444373 | involved in, IEA
- Jagn1 (jagunal vesicle mediated transporter 1): acts upstream of or within, IDA PMID:26882284
- Kcnj8 (potassium inwardly-rectifying channel, subfamily J, member 8): acts upstream of or within, IMP PMID:30315808
- Map3k5 (mitogen-activated protein kinase kinase kinase 5): involved in, IMP PMID:12050113; IEA; ISO
- Marcks (myristoylated alanine rich protein kinase C substrate): involved in, IDA PMID:30655546
- Nck1 (non-catalytic region of tyrosine kinase adaptor protein 1): involved in, IGI with Nck2 PMID:16835242; IEA; ISO
- Nck2 (non-catalytic region of tyrosine kinase adaptor protein 2): involved in, IGI with Nck1 PMID:16835242
- Nfe2l1 (nuclear factor, erythroid derived 2,-like 1): acts upstream of or within, IMP PMID:23702335; IDA PMID:25637874
- Nfe2l2 (nuclear factor, erythroid derived 2, like 2): involved in, IMP PMID:14978030
- Nhlrc1 (NHL repeat containing 1): acts upstream of or within, IMP PMID:19529779
- Niban1 (niban apoptosis regulator 1): involved in, IDA PMID:17588536
- Nod1 (nucleotide-binding oligomerization domain containing 1): involved in, IDA PMID:27007849
- Nod2 (nucleotide-binding oligomerization domain containing 2): involved in, IDA PMID:27007849
- Nrbf2 (nuclear receptor binding factor 2): involved in, IMP PMID:24849286
- Os9 (amplified in osteosarcoma): involved in, ISS; ISO
- P4hb (prolyl 4-hydroxylase, beta polypeptide): involved in, IBA; IEA; ISO
- Pik3r1 (phosphoinositide-3-kinase regulatory subunit 1): involved in, IDA PMID:20348926; IEA; ISO
- Pik3r2 (phosphoinositide-3-kinase regulatory subunit 2): involved in, IDA PMID:20348926; IEA
- Pmp22 (peripheral myelin protein 22): acts upstream of or within, IMP PMID:23847051
- Ppp1r15a (protein phosphatase 1, regulatory subunit 15A): involved in, IDA PMID:11381086; IMP PMID:15601821; IBA; ISO
- Ppp1r15b (protein phosphatase 1, regulatory subunit 15B): acts upstream of or within, IMP PMID:14638860 | involved in, IBA
- Ppp2cb (protein phosphatase 2 (formerly 2A), catalytic subunit, beta isoform): acts upstream of or within, IMP PMID:16717086
- Prkn (parkin RBR E3 ubiquitin protein ligase): involved in, IMP PMID:21113145; IEA; ISO
- Prnp (prion protein): involved in, ISO; IEA
- Ptpn1 (protein tyrosine phosphatase, non-receptor type 1): involved in, IMP PMID:15465829
- Qrich1 (glutamine-rich 1): involved in, IDA PMID:33384352; ISO
- Rnf183 (ring finger protein 183): involved in, IBA; IEA; ISO
- Sdf2l1 (stromal cell-derived factor 2-like 1): acts upstream of or within, ISO PMID:23444373
- Sel1l (sel-1 suppressor of lin-12-like (C. elegans)): acts upstream of or within, IMP PMID:20197277
- Selenon (selenoprotein N): acts upstream of or within, IMP PMID:30391828
- Srpx (sushi-repeat-containing protein): acts upstream of or within, IMP PMID:17088259
- Stc2 (stanniocalcin 2): acts upstream of or within, IMP (occurs in fibroblast) PMID:21746875
- Thbs1 (thrombospondin 1): involved in, IMP PMID:22682248
- Thbs4 (thrombospondin 4): involved in, IMP PMID:22682248; IBA
- Tmbim6 (transmembrane BAX inhibitor motif containing 6): involved in, IMP PMID:19328063; IMP (occurs in brain) PMID:21075086
- Tmem258 (transmembrane protein 258): acts upstream of or within, IMP (occurs in intestinal epithelial cell) PMID:27974209 | involved in, IBA
- Tmem259 (transmembrane protein 259): involved in, IMP PMID:25977983; IBA
- Tmtc3 (transmembrane and tetratricopeptide repeat containing 3): involved in, ISS; ISO
- Tnfrsf10b (tumor necrosis factor receptor superfamily, member 10b): involved in, ISS
- Uba5 (ubiquitin-like modifier activating enzyme 5): acts upstream of or within, ISO PMID:23152784 | involved in, ISS; ISO
- Ube4b (ubiquitination factor E4B): acts upstream of or within, IMP (occurs in CNS neuron (sensu Vertebrata); occurs in brain) PMID:16314518
- Ufc1 (ubiquitin-fold modifier conjugating enzyme 1): acts upstream of or within, ISO PMID:23152784 | involved in, ISS; IBA; ISO
- Ufl1 (UFM1 specific ligase 1): acts upstream of or within, ISO PMID:23152784 | involved in, IMP PMID:25952549; ISS; IBA; ISO
- Ufm1 (ubiquitin-fold modifier 1): acts upstream of or within, ISO PMID:23152784 | involved in, IMP PMID:21494687; ISS; IBA; ISO
- Umod (uromodulin): acts upstream of or within, IMP PMID:28990932
- Usp19 (ubiquitin specific peptidase 19): involved in, ISS
- Wfs1 (wolframin ER transmembrane glycoprotein): involved in, IDA PMID:15994758; IEA; ISO
- Xbp1 (X-box binding protein 1): involved in, IDA PMID:12612580; IDA PMID:20348926; IDA PMID:20955178; ISO

Genes annotated directly: involved in, IBA (5):
- Pdia2 (protein disulfide isomerase associated 2)
- Pdia6 (protein disulfide isomerase associated 6)
- Pdia3 (protein disulfide isomerase associated 3)
- Pdia4 (protein disulfide isomerase associated 4)
- Erp27 (endoplasmic reticulum protein 27)

Genes annotated directly: involved in, IEA; ISO (12):
Scamp5, Tmx1, Ern1, Atp2a1, Sgf29, Gsk3b, Rasgrf2, Jun, Rasgrf1, Atf6, Atf3, Ubqln1

Genes annotated directly: involved in, ISO (6):
Atf6b, Bcap31, Creb3l1, Fis1, Mbtps2, Pla2g6

Genes annotated directly: involved in, IEA (5):
- Aff4 (AF4/FMR2 family, member 4)
- Casp12 (caspase 12)
- Eef2 (eukaryotic translation elongation factor 2)
- Hyou1 (hypoxia up-regulated 1)
- Tardbp (TAR DNA binding protein)

Genes annotated directly: involved in, ISS; IEA; ISO (10):
- Cebpb (CCAAT/enhancer binding protein beta)
- Cftr (CF transmembrane conductance regulator)
- Dnajc10 (DnaJ heat shock protein family (Hsp40) member C10)
- Eif2b5 (eukaryotic translation initiation factor 2B, subunit 5 epsilon)
- Erp44 (endoplasmic reticulum protein 44)
- Ficd (FIC domain containing)
- Gorasp2 (golgi reassembly stacking protein 2)
- Sec16a (SEC16 homolog A, endoplasmic reticulum export factor)
- Tmem33 (transmembrane protein 33)
- Trib3 (tribbles pseudokinase 3)

Shown not to apply (1):
- Creb3 (cAMP responsive element binding protein 3)

Further genes annotated to more specific terms (141):
- Aatf (apoptosis antagonizing transcription factor)
- Afg2b (AFG2 AAA ATPase homolog B)
- Agr2 (anterior gradient 2)
- Aifm1 (apoptosis-inducing factor, mitochondrion-associated 1)
- Akt1 (Akt serine/threonine kinase 1)
- Amfr (autocrine motility factor receptor)
- Ankzf1 (ankyrin repeat and zinc finger domain containing 1)
- Apaf1 (apoptotic peptidase activating factor 1)
- Asb11 (ankyrin repeat and SOCS box-containing 11)
- Atg10 (autophagy related 10)
- Atp2a3 (ATPase, Ca++ transporting, ubiquitous)
- Aup1 (ancient ubiquitous protein 1)
- Bag6 (BCL2-associated athanogene 6)
- Bak1 (BCL2-antagonist/killer 1)
- Bax (BCL2-associated X protein)
- Bcap29 (B cell receptor associated protein 29)
- Bcl2 (B cell leukemia/lymphoma 2)
- Bfar (bifunctional apoptosis regulator)
- Bhlha15 (basic helix-loop-helix family, member a15)
- Bid (BH3 interacting domain death agonist)
- Brsk2 (BR serine/threonine kinase 2)
- Calr (calreticulin)
- Calr3 (calreticulin 3)
- Canx (calnexin)
- Casp3 (caspase 3)
- Casp9 (caspase 9)
- Ccdc47 (coiled-coil domain containing 47)
- Ccnd1 (cyclin D1)
- Chac1 (ChaC, cation transport regulator 1)
- Clgn (calmegin)
- Creb3 (cAMP responsive element binding protein 3)
- Cul5 (cullin 5)
- Dab2ip (disabled 2 interacting protein)
- Ddx3x (DEAD box helicase 3, X-linked)
- Derl1 (Der1-like domain family, member 1)
- Derl2 (Der1-like domain family, member 2)
- Derl3 (Der1-like domain family, member 3)
- Dnajb12 (DnaJ heat shock protein family (Hsp40) member B12)
- Dnajb2 (DnaJ heat shock protein family (Hsp40) member B2)
- Ecpas (Ecm29 proteasome adaptor and scaffold)
- Edem1 (ER degradation enhancer, mannosidase alpha-like 1)
- Edem2 (ER degradation enhancer, mannosidase alpha-like 2)
- Edem3 (ER degradation enhancer, mannosidase alpha-like 3)
- Eif2ak2 (eukaryotic translation initiation factor 2-alpha kinase 2)
- Eif4g1 (eukaryotic translation initiation factor 4, gamma 1)
- Erlec1 (endoplasmic reticulum lectin 1)
- Erlin1 (ER lipid raft associated 1)
- Erlin2 (ER lipid raft associated 2)
- Ermp1 (endoplasmic reticulum metallopeptidase 1)
- Ero1b (endoplasmic reticulum oxidoreductase 1 beta)
- Faf1 (Fas-associated factor 1)
- Faf2 (Fas associated factor family member 2)
- Fbxo17 (F-box protein 17)
- Fbxo2 (F-box protein 2)
- Fbxo27 (F-box protein 27)
- Fbxo44 (F-box protein 44)
- Fbxo6 (F-box protein 6)
- Foxred2 (FAD-dependent oxidoreductase domain containing 2)
- Get4 (golgi to ER traffic protein 4)
- H13 (histocompatibility 13)
- Herpud2 (HERPUD family member 2)
- Hsp90b1 (heat shock protein 90, beta (Grp94), member 1)
- Hspa1a (heat shock protein family A (Hsp70) member 1A)
- Ifng (interferon gamma)
- Ins2 (insulin II)
- Itpr1 (inositol 1,4,5-trisphosphate receptor 1)
- Jkamp (JNK1/MAPK8-associated membrane protein)
- Man1a (mannosidase 1, alpha)
- Man1a2 (mannosidase, alpha, class 1A, member 2)
- Man1b1 (mannosidase, alpha, class 1B, member 1)
- Manf (mesencephalic astrocyte-derived neurotrophic factor)
- Map3k20 (mitogen-activated protein kinase kinase kinase 20)
- Marchf6 (membrane associated ring-CH-type finger 6)
- Nccrp1 (non-specific cytotoxic cell receptor protein 1 homolog (zebrafish))
- Nploc4 (NPL4 homolog, ubiquitin recognition factor)
- Nrros (negative regulator of reactive oxygen species)
- Parp16 (poly (ADP-ribose) polymerase family, member 16)
- Parp6 (poly (ADP-ribose) polymerase family, member 6)
- Parp8 (poly (ADP-ribose) polymerase family, member 8)
- Pias2 (protein inhibitor of activated STAT 2)
- Pmaip1 (phorbol-12-myristate-13-acetate-induced protein 1)
- Pml (promyelocytic leukemia)
- Psmc6 (proteasome (prosome, macropain) 26S subunit, ATPase, 6)
- Rcn3 (reticulocalbin 3, EF-hand calcium binding domain)
- Rhbdd1 (rhomboid domain containing 1)
- Rnf103 (ring finger protein 103)
- Rnf121 (ring finger protein 121)
- Rnf139 (ring finger protein 139)
- Rnf145 (ring finger protein 145)
- Rnf185 (ring finger protein 185)
- Rnf186 (ring finger protein 186)
- Rnf5 (ring finger protein 5)
- Rnf7 (ring finger protein 7)
- Rnf7l (ring finger protein 7 like)
- Rpap2 (RNA polymerase II associated protein 2)
- Rtcb (RNA 2',3'-cyclic phosphate and 5'-OH ligase)
- Sec61b (SEC61 translocon subunit beta)
- Sel1l2 (sel-1 suppressor of lin-12-like 2 (C. elegans))
- Selenok (selenoprotein K)
- Selenos (selenoprotein S)
- Serp1 (stress-associated endoplasmic reticulum protein 1)
- Serp2 (stress-associated endoplasmic reticulum protein family member 2)
- Sesn2 (sestrin 2)
- Sgta (small glutamine-rich tetratricopeptide repeat (TPR)-containing, alpha)
- Sik2 (salt inducible kinase 2)
- Sirt1 (sirtuin 1)
- Stat3 (signal transducer and activator of transcription 3)
- Stt3b (STT3, subunit of the oligosaccharyltransferase complex, homolog B (S. cerevisiae))
- Stub1 (STIP1 homology and U-Box containing protein 1)
- Syvn1 (synovial apoptosis inhibitor 1, synoviolin)
- Tbl2 (transducin (beta)-like 2)
- Tmbim4 (transmembrane BAX inhibitor motif containing 4)
- Tmco1 (transmembrane and coiled-coil domains 1)
- Tmed2 (transmembrane p24 trafficking protein 2)
- Tmem117 (transmembrane protein 117)
- Tmem129 (transmembrane protein 129)
- Tmem238l (transmembrane protein 238 like)
- Tmem67 (transmembrane protein 67)
- Tmtc4 (transmembrane and tetratricopeptide repeat containing 4)
- Tmub1 (transmembrane and ubiquitin-like domain containing 1)
- Tmub2 (transmembrane and ubiquitin-like domain containing 2)
- Tor1a (torsin family 1, member A (torsin A))
- Trim13 (tripartite motif-containing 13)
- Trim25 (tripartite motif-containing 25)
- Trp53 (transformation related protein 53)
- Ube2g2 (ubiquitin-conjugating enzyme E2G 2)
- Ube2j1 (ubiquitin-conjugating enzyme E2J 1)
- Ube2j2 (ubiquitin-conjugating enzyme E2J 2)
- Ube2k (ubiquitin-conjugating enzyme E2K)
- Ube4a (ubiquitination factor E4A)
- Ubqln2 (ubiquilin 2)
- Ubxn10 (UBX domain protein 10)
- Ubxn4 (UBX domain protein 4)
- Ubxn6 (UBX domain protein 6)
- Ubxn8 (UBX domain protein 8)
- Ufd1 (ubiquitin recognition factor in ER-associated degradation 1)
- Vapb (vesicle-associated membrane protein, associated protein B and C)
- Vcp (valosin containing protein)
- Yod1 (YOD1 deubiquitinase)
- Zbtb8os (zinc finger and BTB domain containing 8 opposite strand)
- Zdhhc9 (zinc finger, DHHC domain containing 9)
